Abnormal Spinal Cord Morphology (MP:0000955)
Mus musculus, Enrichr library KOMP2 Mouse Phenotypes 2022

Set type: genes associated with a phenotype
Resource: https://www.mousephenotype.org/

Genes (11):
- Atr (ataxia telangiectasia and Rad3 related)
- Gipc3 (GIPC PDZ domain containing family, member 3)
- Calcb (calcitonin-related polypeptide, beta)
- Rgp1 (RAB6A GEF compex partner 1)
- Wars2 (tryptophanyl tRNA synthetase 2 (mitochondrial))
- Stk16 (serine/threonine kinase 16)
- Ecscr (endothelial cell surface expressed chemotaxis and apoptosis regulator)
- Cfap57 (cilia and flagella associated protein 57)
- Elfn1 (leucine rich repeat and fibronectin type III, extracellular 1)
- Wdr11 (WD repeat domain 11)
- Dnajb12 (DnaJ heat shock protein family (Hsp40) member B12)
